Thioguanine Action Pathway
Rattus norvegicus, PathWhiz, Enrichment Map gene sets

Identifier: PW000429
Note: members projected from human orthologs

Genes (43):
- Guk1 (guanylate kinase 1)
- Rrm2 (ribonucleotide reductase regulatory subunit M2)
- Abcc5 (ATP binding cassette subfamily C member 5)
- Aox1 (aldehyde oxidase 1)
- Pde4d (phosphodiesterase 4D)
- Entpd5 (ectonucleoside triphosphate diphosphohydrolase 5)
- Gucy1b1 (guanylate cyclase 1 soluble subunit beta 1)
- Nudt2 (nudix hydrolase 2)
- Gmpr (guanosine monophosphate reductase)
- Tpmt (thiopurine S-methyltransferase)
- Gda (guanine deaminase)
- Pde10a (phosphodiesterase 10A)
- Atic (5-aminoimidazole-4-carboxamide ribonucleotide formyltransferase/IMP cyclohydrolase)
- Gmps (guanosine monophosphate synthase)
- Nme6 (NME/NM23 nucleoside diphosphate kinase 6)
- Gart (phosphoribosylglycinamide formyltransferase, phosphoribosylglycinamide synthetase, phosphoribosylaminoimidazole synthetase)
- Paics (phosphoribosylaminoimidazole carboxylase and phosphoribosylaminoimidazolesuccinocarboxamide synthase)
- Aprt (adenine phosphoribosyl transferase)
- Adsl (adenylosuccinate lyase)
- Abcc4 (ATP binding cassette subfamily C member 4)
- Entpd8 (ectonucleoside triphosphate diphosphohydrolase 8)
- Gucy1a2 (guanylate cyclase 1 soluble subunit alpha 2)
- Itpa (inosine triphosphatase)
- Pnp (purine nucleoside phosphorylase)
- Adcy2 (adenylate cyclase 2)
- Hprt1 (hypoxanthine phosphoribosyltransferase 1)
- Rac1 (Rac family small GTPase 1)
- Ampd1 (adenosine monophosphate deaminase 1)
- Slc29a2 (solute carrier family 29 member 2)
- Dguok (deoxyguanosine kinase)
- Slc28a3 (solute carrier family 28 member 3)
- Impdh1 (inosine monophosphate dehydrogenase 1)
- Pfas (phosphoribosylformylglycinamidine synthase)
- Txn1 (thioredoxin 1)
- Adss2 (adenylosuccinate synthase 2)
- Slc29a1 (solute carrier family 29 member 1)
- Xdh (xanthine dehydrogenase)
- Atad1 (ATPase family, AAA domain containing 1)
- Ada (adenosine deaminase)
- Ppat (phosphoribosyl pyrophosphate amidotransferase)
- Adk (adenosine kinase)
- Nudt5 (nudix hydrolase 5)
- Prps1l1 (phosphoribosyl pyrophosphate synthetase 1-like 1)
